Organism: Homo sapiens
Source: Harmonizome dataset GO Biological Process Annotations 2025
Set type: biological process
Association: gene-biological process associations from curated gene annotations
Measurement: association by literature curation

Genes (278):
ACOD1, ACVR1, ADAMTS12, ADIPOQ, ADRB2, ADRB3, AGTR2, AGXT, AHSG, AKT1, ANGPT1, APCDD1, APLN, APOD, APPL1, ARRB1, ARRDC1, ASAH2, BCL2, BDNF, BEND6, BLVRB, BMP2, BMP5, BPIFB1,
BTRC, C12orf43, C1D, C6orf89, CACTIN, CADM4, CARD16, CARD8, CBY1, CCL5, CCNC, CDK3, CER1, CHAC1, CILP, CITED1, CLEC12B, CREB3L1, CRHBP, CRY1, CSNK2A2, CTNNBIP1, CTNND1, CUL7, CX3CL1,
CX3CR1, CXCL8, CXXC4, DAB2IP, DACT1, DACT3, DCN, DEFB114, DEFB118, DKK1, DKK4, DLK1, DLK2, DLL1, DLL3, DLL4, EGFL7, EMILIN1, ENPP1, ENTREP1, EPHB2, EPN2, ERBB3, FBXW7, FBXW8,
FGF13, FRZB, FSTL3, GATA2, GATA3, GATA4, GBA1, GDF15, GLI3, GLIS2, GPC1, GPC3, GPR108, GPS2, GRB10, GRB14, GRB7, GSK3A, HERC4, HEY1, HEY2, HGS, HHEX, HHIP, HIC1,
HIF1AN, HMGXB4, IFT122, IGFBP3, IGFBP5, IL10, IL12A, IL12B, IL1B, IL36RN, INPP5D, INPP5K, INPPL1, IRAK3, IRS1, KANK1, KCTD21, KCTD6, KIF26A, KIF7, KLK14, LACRT, LEPROT, LEPROTL1, LGMN,
LGR4, LILRA2, LRPAP1, LRRC14, LTF, LYN, MAGEA1, MAPK8IP2, MAPKAP1, MAZ, MDFI, MEGF8, METTL3, MFHAS1, MGRN1, MMP14, MMRN1, MMRN2, MOSMO, MPIG6B, NCK1, NCOA2, NDRG4, NEDD4, NEURL1,
NFKBIL1, NHERF1, NKD1, NKD2, NKX3-1, NLK, NLRP12, NLRP2B, NOG, NOTUM, NR1D1, NR4A2, NRARP, NXN, OTUD4, OVOL2, PALM3, PDCD6, PHACTR4, PID1, PIK3CB, PIP4K2A, PIP4K2B, PIP4K2C, PLEK,
PPARG, PPEF2, PRKCB, PRKCD, PRKCQ, PRKCZ, PTCH1, PTCH2, PTGIR, PTPN1, PTPN12, PTPN18, PTPN2, PTPN6, PTPRC, PTPRE, PTPRJ, PTPRT, QARS1, RAB7B, RACK1, RB1, RBX1, RGS14, RGS2,
RGS7, RITA1, RNF115, RNF43, RPGRIP1L, RPS6KB1, SEMA6A, SFRP1, SFRP2, SFRP4, SFRP5, SH2B3, SHISA2, SIGIRR, SIRPA, SLAMF1, SLC27A4, SLC2A10, SLC48A1, SMAD5, SMPD1, SMPDL3B, SNCA, SOCS1, SOCS2,
SOCS5, SOST, SOSTDC1, SOX30, SPRED1, SPRED2, SPRY1, SPRY2, SPRY3, SPRY4, SQSTM1, SRMS, SUFU, SULF1, SULF2, TAX1BP1, TAX1BP3, TCIM, THBS1, TLE1, TLR6, TMBIM1, TMBIM6, TMED7-TICAM2, TNF,
TNFAIP3, TNS2, TRABD2A, TRABD2B, TREM2, TRIB1, TRIM32, TSC2, TSKU, TSPAN15, TULP3, TYRO3, UBASH3B, UBR5, ULK3, VCP, VGLL4, VHL, WIF1, WNT16, WWOX, WWP2, YTHDF2, YWHAB, YWHAE,
ZBTB7A, ZNF653, ZNF675

Gene set: negative regulation of signal transduction
Any process that stops, prevents, or reduces the frequency, rate or extent of signal transduction. (Gene Ontology, GO_0009968)
Link: http://amigo.geneontology.org/amigo/term/GO:0009968
